GWAS Catalog SNP-Phenotype Associations
Organism: Homo sapiens
Source: Harmonizome
SNP-phenotype association p-values curated from published GWAS

Bone mineral density (paediatric, skull): CPED1, RPL37AP7, COLEC10, PPP6R3, TNFRSF11A, MPP7
